Organism: Homo sapiens
Source: Harmonizome dataset GO Biological Process Annotations 2023
Set type: biological process
Association: gene-biological process associations from curated gene annotations
Measurement: association by literature curation

Genes (21):
APC, APC2, ARHGEF2, ATXN7, BMERB1, CAMSAP2, CIB1, CKAP2, CLASP1, CLASP2, FGF13, HDGFL3, KATNB1, MID1IP1, NAV3, SPEF1, STMN2, TAOK1, TPX2, TRIM54, TTBK2

Gene list: negative regulation of microtubule depolymerization
Any process that stops, prevents, or reduces the frequency, rate or extent of microtubule depolymerization; prevention of depolymerization of a microtubule can result from binding by 'capping' at the plus end (e.g. by interaction with another cellular protein of structure) or by exposing microtubules to a stabilizing drug such as taxol. (Gene Ontology, GO_0007026)
Link: http://amigo.geneontology.org/amigo/term/GO_0007026
